GO term: regulation of nitrogen utilization
Species: Rattus norvegicus
Database: Gene Ontology annotations
Description: Any process that modulates the frequency, rate or extent of nitrogen utilization.
Identifier: GO:0006808
Parent terms: is a regulation of response to nutrient levels
Regulates: regulates nitrogen utilization
Child terms with annotated genes: positive regulation of nitrogen utilization (1); regulation of ammonia assimilation cycle (1)
Aspect: biological process
Evidence codes: ISO sequence orthology

Genes annotated directly (2):
- Bax (BCL2 associated X, apoptosis regulator): acts upstream of or within, ISO
- Bcl2 (BCL2, apoptosis regulator): acts upstream of or within, ISO

Further genes annotated to more specific terms (1):
Nr1h4
